auxotrophy (vitamin B6)
Saccharomyces cerevisiae S288C, Saccharomyces Genome Database phenotype annotations

Parent terms: is a auxotrophy

Genes whose perturbation gives this phenotype (2):
- SNZ1 (pyridoxine biosynthesis protein SNZ1): null, classical genetics, strong growth defect in the absence of vitamin B6 PMID:12271461
- SNO1 (putative pyridoxal 5'-phosphate synthase): null, classical genetics, growth defect in the absence of vitamin B6 PMID:12271461
